# Cdx4

Organism: Mus musculus
Source: miEAA, NPInter mature

microRNAs (2):
mmu-miR-1195, mmu-miR-6240
